Organism: Caenorhabditis elegans
Source: Alliance of Genome Resources curated wild-type expression

Genes expressed here (1):
- lin-12 (lin-12/Notch intracellular domain): (Nematoda Life Stage, in situ reporter) PMID:8647389

Structure: Z1.ppap
Post-embryonic cell of pedigree Z1.ppap.
Identifier: WBbt:0007654
Parent terms: is a post-embryonic cell
